Organism: Drosophila melanogaster
Source: Alliance of Genome Resources disease annotations
Evidence codes: IEA electronic annotation

Associated genes (6):
- Adgf-A (Adenosine deaminase-related growth factor A): implicated via orthology, IEA based on ADA2 (Hsa)
- Adgf-A2 (Adenosine deaminase-related growth factor A2): implicated via orthology, IEA based on ADA2 (Hsa)
- Adgf-B (Adenosine deaminase-related growth factor B): implicated via orthology, IEA based on ADA2 (Hsa)
- Adgf-C (Adenosine deaminase-related growth factor C): implicated via orthology, IEA based on ADA2 (Hsa)
- Adgf-D (Adenosine deaminase-related growth factor D): implicated via orthology, IEA based on ADA2 (Hsa)
- Adgf-E (Adenosine deaminase-related growth factor E): implicated via orthology, IEA based on ADA2 (Hsa)

Disease: polyarteritis nodosa
A vasculitis that is characterized by necrotizing inflammation of medium or small arteries.
Identifier: DOID:9810
Synonyms: essential polyarteritis; necrotizing arteritis; periarteritis nodosa
Parent terms: is a Arteritis; is a Systemic Vasculitis; is a vascular skin disease
